peptide uptake by intestinal cell increased
Caenorhabditis elegans, WormBase phenotype annotations

Animals exhibit an increase in the degree to which an intestinal cell is able to uptake peptides (for example, di- or tripeptides) from the intestinal lumen, compared to control animals.

Identifier: WBPhenotype:0002081
Parent terms: is a peptide uptake by intestinal cell variant

Genes whose perturbation gives this phenotype (2):
- daf-15 (Raptor N-terminal CASPase-like domain-containing protein): (RNAi) WBPaper00040287
- gpx-1 (Glutathione peroxidase 1): (RNAi) WBPaper00040287
